Organism: Xenopus tropicalis
Source: Alliance of Genome Resources disease annotations
Evidence codes: IEA electronic annotation

Associated genes (1):
- gdf5 (growth differentiation factor 5): implicated via orthology, IEA based on GDF5 (Hsa), Gdf5 (Mmu)

Disease: brachydactyly type C
A brachydactyly characterized by rachymesophalangy of the index, middle and little fingers, hyperphalangy of the index and middle finger, and shortening of the 1st metacarpal that has material basis in heterozygous mutation in the GDF5 gene on chromosome 20q11.
Identifier: DOID:0110970
Synonyms: BDC; brachydactyly, Haws type
Parent terms: is a brachydactyly; is a autosomal dominant disease
